CSRNP2 (cysteine and serine rich nuclear protein 2)
Homo sapiens, ChEA3 tissue library, heart

Content: genes co-expressed with the factor in samples of this tissue

Co-expressed genes (300):
KANSL2 TENT4A STAU1 FRS2 DIDO1 QRICH1 PPP1R10 RNF34 ZSCAN25 BRPF3 BRAP EIF4G2 NSUN4 WDR20 USP42 ZSCAN22 POM121C FAM193A DDX18 POLR3B SP1 USP7 BAZ1B MED20 HEATR6
ATP6V0A2 PIP5K1A RAB2B SEC61A2 CASP2 ZBTB49 CTCF CREB3L2 SLC25A44 CTNND1 DUSP11 POM121 KMT2D ZNF592 DCAF1 C2orf42 CSNK2A2 ZSCAN16 NUP153 RIOK1 UBIAD1 MED17 CRKL RPRD2 PRPF8
ZSWIM6 H2AZ1 LARP1 DDX55 AREL1 DCLRE1B HTT ZNF317 SENP1 SERTAD2 ZBTB39 PHF12 ZFHX2 POLR2D CHAMP1 NUP188 ZCCHC14 TET3 DRC2 POLR3C URB2 SRSF6 LUZP1 SIN3A RP11-62J1.3
ATXN2 P2RY6 ZNF473 EIF2B1 ZNF134 ANKRD11 RNF111 TIMM10B FAM120B AAAS MED1 MIDEAS RNF4 WDFY2 MAT2A YTHDF1 SLBP CNOT4 STK35 ANAPC7 SRSF2 PSTK DGCR8 BTF3L4 RFC3
MTMR12 DUSP12 SAP130 ANAPC1 DDX52 SENP2 ZNF532 BRD2 NEMP1 FBXL14 NUP214 NKX3-1 SLC35B4 BNIP3P27 BCL2L11 TYW1 DCAKD ALG8 NUP50 HMGXB4 SNX5 TBP ETV3 EWSR1 LSM12P1
PNN SCAF4 ZNF35 RPP30 NECAP1 FAM234B ATG13 NRP2 PHACTR4 NCOA5 RAD51AP1 COPS7B SYNRG AJUBA SGPL1 TTI1 CNOT1 RFWD3 GLI2 LSM14A PHAF1 CYP2T1P NR2C1 XPO7 SMG8
ZNF746 MSL2 CIT PDCD7 HNRNPH3 RBM12 EEF1B2 PRPF38A APPL2 RPS3AP43 EP400 HNRNPUL1 LETM2 KRT18 USP14 SENP5 SMC1A NPAS4 PAPOLG DROSHA PRIM1 HIVEP1 TMBIM6 TLK2 DHX8
RCOR1 ZNF318 PSPC1 ZNF207 RAD54L2 POGK ATXN7L1 UTP14A RGL1 N4BP1 CDC23 VN1R81P POLE TMEM69 FOXJ3 GPATCH8 SRSF3 DYNLL1 GPR179 TJP1 JADE3 MIS12 IKZF4 RHOA FOXJ2
PMS2CL DDX42 PRKD1 PIK3C2B MTOR H2BC7 C1orf226 POLR3F FARP2 SRFBP1 LIN54 PLAA MINDY4 TDG MZF1 SPDL1 LUC7L NSUN2 GPR50 TTC17 RBM23 CWC25 LSM12 CHST11 CTC-487M23.8
ETV6 PPP4R3A ELOF1 NOL9 WBP11 MAGOHB AP2B1 FOLR1 AIRIM SLC7A6OS CCDC127 PELI2 RNF38 NUP98 SLC38A1 PIP4K2B AKAP10 CCDC6 VIPAS39 RRM2 CSE1L CCNK LRIG3 ZNF623 NOS1AP
NUP155 CHD8 BRD8 RFC5 SLC16A9 FAF2 MASP2 E2F8 CEP72 JAG1 CEMIP2 PIGC ACACA RP5-864K19.6 MARS1 DDIAS ASF1A BTBD7 ENO1P2 TAF2 CREBBP CPSF7 TTC9C ACTL6A CTDSP2
TFG CDCA3 RP11-501C14.7 PPM1D NCOA6 VRK3 IPO9 NUAK1 ZBED4 DUSP16 SRRM2 MED14 LYPD6 ZKSCAN5 SMARCD1 SNIP1 NIPA2 MAPK1IP1L H2AC16 BPNT2 GATAD2B PCDH7 FBXO34 CEP104 POLR1B
